Organism: Homo sapiens
Source: Enrichr library DisGeNET
Set type: genes associated with a disease
Resource: https://www.disgenet.org

Genes (12):
HLA-DRB1, ARG1, SRRM2, ELAVL1, CD74, PNO1, SH2D3A, OAS3, RBMS3, CCR2, PTBP1, TSPAN9

Gene list: Alphavirus Infections
